# induced systemic resistance (GO:0009682)

Organism: Mus musculus
Source: miEAA, GO Annotations indirect mature

microRNAs (5):
mmu-miR-124-3p, mmu-miR-150-5p, mmu-miR-203-3p, mmu-miR-31-5p, mmu-miR-489-3p
